Organism: Homo sapiens
Source: Rat Genome Database disease ontology annotations
Evidence codes: HEP high-throughput expression pattern; IAGP association of genotype and phenotype; IEP expression pattern; ISO sequence orthology

Genes annotated directly (44):
- ADAM33 (ADAM metallopeptidase domain 33): susceptibility, IAGP PMID:19258923
- BCL2 (BCL2 apoptosis regulator): severity, IEP PMID:26541527
- BCL2L1 (BCL2 like 1): severity, IEP PMID:26541527
- C3 (complement C3): ISO PMID:12235218 | resistance, IAGP PMID:19258923
- CASP1 (caspase 1): IEP PMID:15196254
- CAT (catalase): IEP PMID:21471094
- CCL5 (C-C motif chemokine ligand 5): IEP PMID:19005677 | susceptibility, IAGP PMID:19099677
- CD14 (CD14 molecule): IAGP PMID:17471431
- CD274 (CD274 molecule): ISO PMID:22797302 | treatment, ISO PMID:22797302
- CSF2 (colony stimulating factor 2): IEP PMID:20088864
- CX3CR1 (C-X3-C motif chemokine receptor 1): IAGP PMID:16645504; IEP PMID:18257903
- CXCL10 (C-X-C motif chemokine ligand 10): IEP PMID:20561238; ISO PMID:12909590
- CXCR3 (C-X-C motif chemokine receptor 3): IEP PMID:20561238
- FAS (Fas cell surface death receptor): severity, HEP PMID:26541527
- FLT3 (fms related receptor tyrosine kinase 3): severity, HEP PMID:26541527
- GAPDH (glyceraldehyde-3-phosphate dehydrogenase): severity, HEP PMID:26541527
- IFNL1 (interferon lambda 1): exacerbates, IEP PMID:24389019
- IL15 (interleukin 15): severity, IEP PMID:26541527
- IL17A (interleukin 17A): susceptibility, IAGP PMID:17703412
- IL1RN (interleukin 1 receptor antagonist): susceptibility, IAGP PMID:19258923
- IL33 (interleukin 33): IEP PMID:28471975
- IL33R (interleukin 33 receptor): IAGP PMID:22574108; IEP PMID:22574108
- IL4R (interleukin 4 receptor): IAGP PMID:12508140; ISO PMID:20404812 | susceptibility, IAGP PMID:17703412
- IL6 (interleukin 6): IEP PMID:14738241
- IL9 (interleukin 9): IEP PMID:15051283
- JAK3 (Janus kinase 3): severity, HEP PMID:26541527
- KLRK1 (killer cell lectin like receptor K1): susceptibility, IAGP PMID:29967528
- MPO (myeloperoxidase): IEP PMID:7841728
- MUC1 (mucin 1, cell surface associated): severity, IEP PMID:19856476
- NFKB1 (nuclear factor kappa B subunit 1): severity, HEP PMID:26541527
- NFKBIA (NFKB inhibitor alpha): susceptibility, IAGP PMID:23487427
- NOS2 (nitric oxide synthase 2): IAGP PMID:29253610 | susceptibility, IAGP PMID:17703412
- ORMDL3 (ORMDL sphingolipid biosynthesis regulator 3): severity, IEP PMID:37877592
- PDCD1 (programmed cell death 1): ISO PMID:22797302
- POSTN (periostin): IEP PMID:28471975
- PTGDR2 (prostaglandin D2 receptor 2): ameliorates, ISO PMID:29743346
- PTGER2 (prostaglandin E receptor 2): HEP PMID:30562046
- STAT5A (signal transducer and activator of transcription 5A): severity, HEP PMID:26541527
- TLR4 (toll like receptor 4): IEP PMID:14738455; IEP PMID:19497921
- TLR5 (toll like receptor 5): susceptibility, IAGP PMID:19258923
- TNF (tumor necrosis factor): IEP PMID:20088864 | susceptibility, IAGP PMID:17703412; IAGP PMID:19849941
- TNFRSF10A (TNF receptor superfamily member 10a): severity, HEP PMID:26541527
- TSLP (thymic stromal lymphopoietin): severity, IEP PMID:28471975
- VDR (vitamin D receptor): susceptibility, IAGP PMID:17703412; IAGP PMID:18266602

Shown not to apply (1):
- IL33R : no association, IAGP PMID:22574108

Further genes annotated to more specific terms (1):
- GC (GC vitamin D binding protein)

Disease: Viral Bronchiolitis
This is an acute inflammatory disease of the lower RESPIRATORY TRACT, caused by paramyxoviruses (most commonly RESPIRATORY SYNCYTIAL VIRUS and METAPNEUMOVIRUS) and also by PARAINFLUENZA VIRUS TYPE 3 or rhinovirus. Viral bronchiolitis occurs primarily in infants and young children.
Identifier: DOID:9006928
Synonyms: Viral Bronchiolitides
Parent terms: is a bronchiolitis; is a viral infectious disease
Child terms with annotated genes: Respiratory syncytial virus bronchiolitis (1)
